# ursodeoxycholate 7-beta-dehydrogenase (NAD+) activity

Organism: Canis lupus familiaris
Source: Gene Ontology annotations
Aspect: molecular function
Evidence codes: IEA electronic annotation

Catalysis of the reaction: NAD+ + ursodeoxycholate = 7-oxolithocholate + H+ + NADH.

Genes annotated directly (1):
- HSD17B10 (hydroxysteroid 17-beta dehydrogenase 10): enables, IEA

Identifier: GO:0106283
Parent terms: is a steroid dehydrogenase activity, acting on the CH-OH group of donors, NAD or NADP as acceptor
